# Tob1 (transducer of ErbB-2.1)

Organism: Mus musculus
Source: TFLink, small- and large-scale evidence

Targets (1):
- Ccnd1 (cyclin D1)
